GO term: histone H3K36me3 reader activity
Species: Macaca mulatta
Database: Gene Ontology annotations
Description: A histone reader that recognizes a histone H3 trimethylated at lysine 36.
Identifier: GO:0140003
Parent terms: is a histone H3 reader activity
Aspect: molecular function
Evidence codes: IBA biological aspect of ancestor; IEA electronic annotation

Genes annotated directly (1):
- ZMYND11 (zinc finger MYND-type containing 11): enables, IEA; IBA

Genes annotated directly: enables, IEA (5):
PHF19 MSH6 PHF1 PWWP2A SGF29
